GATOR1 complex
Macaca mulatta, Gene Ontology annotations

A GTPase-activating protein (GAP) complex that regulates TORC1 signaling by interacting with the Rag GTPase. In human, the GATOR1 complex consists of DEPDC5, NPRL2, and NPRL3. In S. cerevisiae, this complex is referred to as SEACIT and contains the Iml1p, Npr2p, and Npr3p proteins.

Identifier: GO:1990130
Synonyms: IML1 complex; SEACIT complex
Parent terms: is a protein-containing complex; part of Seh1-associated complex
Aspect: cellular component
Evidence codes: IBA biological aspect of ancestor; IEA electronic annotation

Genes annotated directly (5):
- RRAGA (Ras related GTP binding A): colocalizes with, IEA
- YWHAH (tyrosine 3-monooxygenase/tryptophan 5-monooxygenase activation protein eta): part of, IBA; IEA
- NPRL2 (NPR2 like, GATOR1 complex subunit): part of, IEA; IBA
- NPRL3 (NPR3 like, GATOR1 complex subunit): part of, IEA; IBA
- SZT2 (SZT2 subunit of KICSTOR complex): colocalizes with, IEA
